# EG neuron

Organism: Drosophila melanogaster
Source: Alliance of Genome Resources curated wild-type expression

Interneuron that is part of a cluster of 10-12 eagle (FBgn0000560) expressing neurons deriving from multiple neuroblasts. Axons extend across the midline via the anterior commissure.

Genes expressed here (1):
- comm (commissureless): (embryonic stage 14, RNA in situ) PMID:19325078

Identifier: FBbt:00001579
Parent terms: is a larval interneuron; is a primary interneuron; part of larval ventral nerve cord
